Term: cartilage
Species: Sus scrofa
Database: TISSUES (Jensen lab), knowledge channel; confidence from 1 to 5
Description: A specialized, fibrous connective tissue, forming most of the temporary skeleton of the embryo, providing a model in which most of the bones develop, and constituting an important part of the growth mechanism of the organism. It exists in several types, the most important of which are hyaline cartilage, elastic cartilage, and fibrocartilage. Also used as a general term to designate a mass of such tissue in a particular site in the body.
Identifier: BTO:0000206
Parent terms: is a connective tissue; part of skeletal system
Child terms with annotated genes: chondrocyte (2)
Aspect: BrendaTissueOBO

Genes annotated directly (1):
- ACAN (aggrecan): confidence 4, UniProtKB-RC

Further genes annotated to more specific terms (1):
- TGFBI (transforming growth factor beta induced)
